# MEIS1

Organism: Homo sapiens
Source: miEAA, miRTarBase mature

microRNAs (26):
- hsa-let-7a-5p
- hsa-miR-101-3p
- hsa-miR-1286
- hsa-miR-155-5p
- hsa-miR-196b-5p
- hsa-miR-204-5p
- hsa-miR-21-5p
- hsa-miR-3667-3p
- hsa-miR-4311
- hsa-miR-4421
- hsa-miR-4668-3p
- hsa-miR-4722-5p
- hsa-miR-4780
- hsa-miR-484
- hsa-miR-495-3p
- hsa-miR-548c-3p
- hsa-miR-5699-3p
- hsa-miR-623
- hsa-miR-6511b-5p
- hsa-miR-6748-3p
- hsa-miR-6780b-3p
- hsa-miR-6811-5p
- hsa-miR-6841-3p
- hsa-miR-7152-5p
- hsa-miR-873-5p
- hsa-miR-98-5p
